Organism: Danio rerio
Source: FishEnrichr library GO Biological Process GeneRIF Predicted zscore
Set type: genes predicted for the term from their co-expression with genes already linked to it

Genes (73):
socs3a, unc119a1, cep290, nrl, six3b, vsx2, gjd2b, acvrl1, gpc4, hars, slc4a3, inhbb, gatd3l, glrx3, tfap2a, crabp2b, six7, pes1, aplnra, pax6b, selenon, nme2a, fgf24, slc17a7a, pax6a,
pdlim7, opn4.1, selenoh, gbx2, crb1, snu13b, ndrg1b, rax, crispld2, alcamb, prdm1a, guca1ab.1, fezf2, id1, pcna, opn1lw2, hs3st3l, cdc14aa, gja10b, eif3ha, nop10, jdp2b, otx2b, inab, rhol,
stra6, cdh2, sema6d, vsx1, opn1lw1, ybx1, ewsr1a, prnpa, sae1, spry4, pin1, ppp3ca, vegfd, elovl4b, tcf21, fscn2b, fus, otx2a, gnb5b, rbp3, polr1c, gpx4b, pde6c

Set: neural retina development (GO:0003407)
